# glycerol kinase activity

Organism: Bos taurus
Source: Gene Ontology annotations
Aspect: molecular function
Evidence codes: IBA biological aspect of ancestor; IEA electronic annotation; ISS sequence or structural similarity

Catalysis of the reaction: ATP + glycerol = sn-glycerol 3-phosphate + ADP + 2 H+.

Genes annotated directly (4):
- GK (glycerol kinase): enables, IEA; ISS; IBA
- GK2 (glycerol kinase 2): enables, IEA; IBA
- GK5 (glycerol kinase 5): enables, IEA; ISS; IBA
- MOGAT1 (monoacylglycerol O-acyltransferase 1): enables, IEA

Identifier: GO:0004370
Parent terms: is a kinase activity; is a phosphotransferase activity, alcohol group as acceptor
